Mitochondrial DNA-related cardiomyopathy and hearing loss
Homo sapiens, Orphanet rare diseases and associated genes

A rare mitochondrial disease that has a heterogeneous clinical presentation characterized by the association of progressive sensorineural hearing loss with hypertrophic cardiomyopathy and, in the majority of cases, encephalomyopathy symptoms such as ataxia, slurred speech, progressive external ophthalmoparesis (PEO), muscle weakness, myalgia, and exercise intolerance.

Identifier: ORPHA:1349
Parent terms: is a Mitochondrial disease with hypertrophic cardiomyopathy; is a Mitochondrial oxidative phosphorylation disorder due to a point mutation of mitochondrial DNA

Associated genes (1):
- MT-TK (mitochondrially encoded tRNA lysine): disease-causing germline mutation(s), PMID:8651277
